rno04512 ECM receptor interaction
Rattus norvegicus, miEAA, miRWalk Pathways mature

microRNAs (4):
- rno-miR-133a-3p
- rno-miR-485-5p
- rno-miR-29b-3p
- rno-miR-124-3p
